Organism: Mus musculus
Source: MSigDB 2026.2.Mm, GO biological process

Members (5):
- Fdx2 (ferredoxin 2)
- Lyrm4 (LYR motif containing 4)
- Fxn (frataxin)
- Iscu (iron-sulfur cluster assembly enzyme)
- Nfs1 (nitrogen fixation gene 1 (S. cerevisiae))

Gene list: GOBP__4FE_4S_CLUSTER_ASSEMBLY
[4Fe-4S] cluster assembly
Exact source: GO:0044572
